Organism: Homo sapiens
Source: miEAA, GO Annotations indirect mature

microRNAs (3):
hsa-let-7a-3p, hsa-miR-192-5p, hsa-miR-346

microRNA set: histone H3-K4 dimethylation (GO:0044648)
